Structure: lower jaw molar dental papilla
Species: Mus musculus
Database: Alliance of Genome Resources curated wild-type expression
Identifier: EMAPA:18297
Parent terms: is a lower jaw tooth dental papilla; is a molar dental papilla; part of lower jaw molar mesenchyme
Aspect: anatomical structure

Genes expressed here (83):
- Bmp4 (bone morphogenetic protein 4): (TS22, RNA in situ) PMID:9486790
- Bmpr2 (bone morphogenetic protein receptor type 2): (TS24, RNA in situ) PMID:36675162; (TS22, RNA in situ) PMID:36675162; 1 more
- Brd9 (bromodomain containing 9): (TS28, immunohistochemistry) PMID:42560112; (TS26, immunohistochemistry) PMID:42560112; 2 more
- Bsg (basigin): (TS27, immunohistochemistry) PMID:27075451
- Casp3 (caspase 3): (TS23, immunohistochemistry) PMID:42560112
- Cdc50b (cell division cycle 50 P4-ATPase accessory subunit B): (TS28, immunohistochemistry) PMID:39384739
- Cpne7 (copine VII): (TS26, immunohistochemistry) PMID:30863901
- Crabp1 (cellular retinoic acid binding protein I): (TS26, RNA in situ) PMID:1663469; (TS25, RNA in situ) PMID:1663469
- Crabp2 (cellular retinoic acid binding protein II): (TS23, RNA in situ) PMID:1663469
- Creb3l1 (cAMP responsive element binding protein 3-like 1): (TS28, immunohistochemistry) PMID:39384739
- Ctnnb1 (catenin beta 1): (TS27, immunohistochemistry) PMID:27015268
- Dab1 (disabled 1): (TS23, RNA in situ) PMID:11472853
- Dact1 (dishevelled-binding antagonist of beta-catenin 1): (TS24, RNA in situ) PMID:20170752; (TS26, RNA in situ) PMID:20170752
- Dact3 (dishevelled-binding antagonist of beta-catenin 3): (TS24, RNA in situ) PMID:20170752; (TS26, RNA in situ) PMID:20170752; 1 more
- Dkk1 (dickkopf WNT signaling pathway inhibitor 1): (TS22, RNA in situ) PMID:38274045; (TS24, RNA in situ) PMID:38274045; 2 more
- Dlx2 (distal-less homeobox 2): (TS22, RNA in situ) PMID:22542602
- Dlx4 (distal-less homeobox 4): (TS23, RNA in situ) PMID:11180832
- Dmp1 (dentin matrix protein 1): (TS23, immunohistochemistry) PMID:42560112; (TS25, immunohistochemistry) PMID:42560112; 1 more
- Dnaja1 (DnaJ heat shock protein family (Hsp40) member A1): (TS23, RNA in situ) PMID:12495215; (TS26, RNA in situ) PMID:12495215; 2 more
- Dspp (dentin sialophosphoprotein): (TS23, immunohistochemistry) PMID:42560112; (TS25, immunohistochemistry) PMID:42560112; 1 more
- Egfr (epidermal growth factor receptor): (TS26, immunohistochemistry) PMID:15690356; (TS24, immunohistochemistry) PMID:15690356
- Egr1 (early growth response 1): (TS23, RNA in situ) PMID:1489725; (TS26, RNA in situ) PMID:1489725; 1 more
- Eif3i (eukaryotic translation initiation factor 3, subunit I): (TS28, immunohistochemistry) PMID:22260994
- Epas1 (endothelial PAS domain protein 1): (TS24, immunohistochemistry) PMID:35912776; (TS26, immunohistochemistry) PMID:35912776
- Erbb2 (erb-b2 receptor tyrosine kinase 2): (TS26, immunohistochemistry) PMID:15690356; (TS24, immunohistochemistry) PMID:15690356
- Fam20c (FAM20C, golgi associated secretory pathway kinase): (TS24, immunohistochemistry) PMID:20644212; (TS27, RNA in situ) PMID:20644212; 7 more
- Fgf10 (fibroblast growth factor 10): (TS22, RNA in situ) PMID:10642790
- Fgf3 (fibroblast growth factor 3): (TS22, RNA in situ) PMID:10642790
- Gapdh (glyceraldehyde-3-phosphate dehydrogenase): (TS26, RNA in situ) PMID:18228199; (TS24, RNA in situ) PMID:18228199
- Hif1a (hypoxia inducible factor 1, alpha subunit): (TS24, immunohistochemistry) PMID:35912776; (TS26, immunohistochemistry) PMID:35912776
- Hsp90aa1 (heat shock protein 90, alpha (cytosolic), class A member 1): (TS25, RNA in situ) PMID:12495215; (TS23, RNA in situ) PMID:12495215; 2 more
- Hspa8 (heat shock protein family A (Hsp70) member 8): (TS25, RNA in situ) PMID:12495215; (TS24, RNA in situ) PMID:12495215; 2 more
- Ibsp (integrin binding sialoprotein): (TS25, RNA in situ) PMID:15261838; (TS24, RNA in situ) PMID:15261838; 1 more
- Kdr (kinase insert domain protein receptor): (TS25, immunohistochemistry) PMID:30793310; (TS26, immunohistochemistry) PMID:30793310; 1 more
- Klf4 (Kruppel-like transcription factor 4 (gut)): (TS28, immunohistochemistry) PMID:42560112; (TS26, immunohistochemistry) PMID:42560112; 2 more
- Lhx8 (LIM homeobox protein 8): (TS24, RNA in situ) PMID:12703558; (TS22, RNA in situ) PMID:12703558; 1 more
- Map1lc3a (microtubule-associated protein 1 light chain 3 alpha): (TS22, immunohistochemistry) PMID:23052835; (TS22, immunohistochemistry) PMID:23793984
- Mdk (midkine): (TS23, RNA in situ) PMID:7698992; (TS26, immunohistochemistry) PMID:7698992; 4 more
- Mir143 (microRNA 143): (TS26, RNA in situ) PMID:23430263
- Mir145a (microRNA 145a): (TS26, RNA in situ) PMID:23430263
- Mir875 (microRNA 875): (TS22, RNA in situ) PMID:32188878
- Mki67 (antigen identified by monoclonal antibody Ki 67): (TS23, immunohistochemistry) PMID:22542602; (TS23, immunohistochemistry) PMID:42560112
- Msx1 (msh homeobox 1): (TS23, RNA in situ) PMID:1358591; (TS25, RNA in situ) PMID:1358591; 4 more
- Msx2 (msh homeobox 2): (TS22, RNA in situ) PMID:8101167; (TS25, RNA in situ) PMID:1358591; 3 more
- mt-Atp6 (ATP synthase 6, mitochondrial): (TS26, RNA in situ) PMID:21213027; (TS25, RNA in situ) PMID:21213027; 2 more
- Ntn3 (netrin 3): (TS26, RNA in situ) PMID:12889066
- Nucleolin (nucleolin multifunctional protein): (TS25, RNA in situ) PMID:17562718; (TS26, RNA in situ) PMID:17562718; 3 more
- Pax9 (paired box 9): (TS23, immunohistochemistry) PMID:42560112
- Pcdhga12 (protocadherin gamma subfamily A, 12): (TS26, RNA in situ) PMID:11472853; (TS23, RNA in situ) PMID:11472853
- Pcna (proliferating cell nuclear antigen): (TS26, immunohistochemistry) PMID:18082678
- Pdgfa (platelet derived growth factor, alpha): (TS26, immunohistochemistry) PMID:8901196; (TS25, immunohistochemistry) PMID:8901196
- Pdgfb (platelet derived growth factor subunit B): (TS26, immunohistochemistry) PMID:8901196; (TS25, immunohistochemistry) PMID:8901196
- Pdgfra (platelet derived growth factor receptor, alpha polypeptide): (TS27, immunohistochemistry) PMID:8901196
- Pdgfrb (platelet derived growth factor receptor, beta polypeptide): (TS27, immunohistochemistry) PMID:8901196
- Pdlim7 (PDZ and LIM domain 7): (TS26, immunohistochemistry) PMID:20706776; (TS22, immunohistochemistry) PMID:20706776; 1 more
- Pgk1 (phosphoglycerate kinase 1): (TS26, RNA in situ) PMID:18228199; (TS23, RNA in situ) PMID:18228199; 1 more
- Pianp (PILR alpha associated neural protein): (TS22, RNA in situ) PMID:40102700
- Prkar1a (protein kinase, cAMP dependent regulatory, type I, alpha): (TS22, RNA in situ) PMID:24755349
- Prnp (prion protein): (TS26, immunohistochemistry) PMID:21083616
- Prrx2 (paired related homeobox 2): (TS23, RNA in situ) PMID:9403116
- Ptch1 (patched 1): (TS23, RNA in situ) PMID:34353359
- Rab23 (RAB23, member RAS oncogene family): (TS22, RNA in situ) PMID:15721142
- Rbp1 (retinol binding protein 1, cellular): (TS23, RNA in situ) PMID:1663469
- Reln (reelin): (TS26, RNA in situ) PMID:11472853
- Rpl21 (ribosomal protein L21): (TS23, RNA in situ) PMID:20043235; (TS25, RNA in situ) PMID:20043235; 1 more
- Runx2 (runt related transcription factor 2): (TS24, immunohistochemistry) PMID:42560112; (TS27, immunohistochemistry) PMID:42560112; 2 more
- Sack1h (scaffolding CK1 anchoring protein H): (TS24, RNA in situ) PMID:19545854
- Satb2 (special AT-rich sequence binding protein 2): (TS27, immunohistochemistry) PMID:32873389; (TS24, immunohistochemistry) PMID:32873389
- Sdc1 (syndecan 1): (TS23, RNA in situ) PMID:32220631; (TS22, RNA in situ) PMID:32220631
- Sema3a (sema domain, immunoglobulin domain (Ig), short basic domain, secreted, (semaphorin) 3A): (TS27, RNA in situ) PMID:15604101; (TS26, RNA in situ) PMID:15604101; 1 more
- Set (SET nuclear proto-oncogene): (TS23, RNA in situ) PMID:11931383; (TS26, RNA in situ) PMID:11931383; 2 more
- Slc26a2 (solute carrier family 26 (sulfate transporter), member 2): (TS26, RNA in situ) PMID:39508796
- Smoc2 (SPARC related modular calcium binding 2): (TS26, RNA in situ) PMID:22152679
- Sost (sclerostin): (TS26, RNA in situ) PMID:38274045; (TS27, RNA in situ) PMID:38274045; 3 more
- Tgfb2 (transforming growth factor, beta 2): (TS26, immunohistochemistry) PMID:19109099; (TS27, immunohistochemistry) PMID:19109099
- Tjp1 (tight junction protein 1): (TS22, immunohistochemistry) PMID:12507281
- Tmsb10 (thymosin beta 10): (TS22, RNA in situ) PMID:24623079; (TS23, RNA in situ) PMID:24623079; 2 more
- Tor1aip2 (torsin A interacting protein 2): (TS24, RNA in situ) PMID:20623326; (TS23, RNA in situ) PMID:20623326
- Traf1 (TNF receptor-associated factor 1): (TS23, RNA in situ) PMID:12711536
- Traf4 (TNF receptor associated factor 4): (TS23, RNA in situ) PMID:12711536
- Traf6 (TNF receptor-associated factor 6): (TS23, RNA in situ) PMID:12711536
- Tuft1 (tuftelin 1): (TS25, immunohistochemistry) PMID:9074935
- Zfp354c (zinc finger protein 354C): (TS24, immunohistochemistry) PMID:12070276; (TS28, immunohistochemistry) PMID:12070276
